# spindle assembly involved in male meiosis

Organism: Drosophila melanogaster
Source: Gene Ontology annotations
Aspect: biological process
Evidence codes: IMP mutant phenotype

The aggregation, arrangement and bonding together of a set of components to form the spindle during a meiotic cell cycle in males. An example of this is found in Drosophila melanogaster.

Genes annotated directly (3):
- Synd (Syndapin): involved in, IMP PMID:23926047
- larp (La related protein): involved in, IMP PMID:17951964
- sau (sauron): involved in, IMP PMID:24786584

Further genes annotated to more specific terms (1):
Klp67A

Identifier: GO:0007053
Parent terms: is a meiotic spindle assembly; part of male meiotic nuclear division
Child terms with annotated genes: spindle assembly involved in male meiosis I (1)
